microRNA set: GGACCAG
Species: Gallus gallus
Database: miEAA, miRBase Seed family mature

microRNAs (1):
gga-miR-1625-5p
